# selective autophagy (GO:0061912)

Organism: Caenorhabditis elegans
Source: WormEnrichr library Coexpression Predicted GO Biological Process 2018
Set type: genes predicted for the term from their co-expression with genes already linked to it

Genes (88):
- sex-1 (Steroid hormone receptor family member cnr14)
- mec-8 (RRM domain-containing protein)
- puf-9 (PUM-HD domain-containing protein)
- cfz-2 (Frizzled-2)
- epg-2 (Ectopic P granules protein 2)
- sms-2 (Phosphatidylcholine:ceramide cholinephosphotransferase 2)
- gnrr-2 (G-protein coupled receptors family 1 profile domain-containing protein)
- ergi-3 (Endoplasmic reticulum-Golgi intermediate compartment protein 3)
- sdn-1 (Syndecan;putative syndecan)
- nsy-7 (Transcription factor nsy-7)
- dct-1 (NIP3 homolog)
- his-72 (Histone H3.3 type 2)
- pbrm-1 (Bromo domain-containing protein;HMG box domain-containing protein)
- pmk-1 (Mitogen-activated protein kinase pmk-1)
- ldb-1 (LIM domain-binding protein 1;LIM interaction domain-containing protein)
- ubc-3 (UBC core domain-containing protein;UBIQUITIN_CONJUGAT_2 domain-containing protein)
- mgl-1 (G-protein coupled receptors family 3 profile domain-containing protein;putative metabotropic glutamate receptor mgl-1)
- mdt-18 (Mediator of RNA polymerase II transcription subunit 18)
- gcy-35 (Guanylate cyclase domain-containing protein;Soluble guanylate cyclase gcy-35)
- unc-37 (Transcription factor unc-37)
- lgg-1 (Protein lgg-1)
- cst-1 (Serine/threonine-protein kinase cst-1 37kDa subunit)
- ags-3 (Activator of G protein signaling;TPR_REGION domain-containing protein;Tetratricopeptide repeat protein 28)
- F20D6.9 (Histone H2A/H2B/H3 domain-containing protein)
- fkb-1 (peptidylprolyl isomerase)
- srh-236 (Serpentine Receptor, class H)
- epg-9 (Autophagy-related protein 101)
- lgg-2 (Protein lgg;Protein lgg-2)
- hel-1 (Spliceosome RNA helicase DDX39B homolog)
- let-381 (Forkhead box protein F)
- asp-19 (Peptidase A1 domain-containing protein)
- dpy-27 (Chromosome condensation protein dpy-27)
- cnc-1 (CaeNaCin (Caenorhabditis bacteriocin))
- let-19 (Mediator of RNA polymerase II transcription subunit 13)
- dsh-1 (DiSHevelled related)
- epc-1 (Enhancer of polycomb-like protein)
- sorf-1 (Suppressor of organelle fusion 1)
- srh-251 (Serpentine Receptor, class H)
- R09D1.13 (Protein kinase domain-containing protein)
- arf-1 (ADP-ribosylation factor 1-like 2)
- tig-3 (TGF-beta family profile domain-containing protein)
- rab-14 (Ras-related protein Rab-14)
- srh-122 (Serpentine Receptor, class H)
- egl-26 (Egg-laying defective protein 26)
- srh-289 (Serpentine Receptor, class H)
- vhl-1 (von Hippel-Lindau tumor suppressor homolog)
- syx-3 (Putative syntaxin-3)
- nrde-3 (Nuclear RNAi defective-3 protein)
- srh-67 (Serpentine Receptor, class H)
- unc-62 (Homeobox protein unc-62)
- epg-7 (Autophagy-related protein 11 C-terminal domain-containing protein)
- lsy-2 (Zinc finger protein lsy-2)
- wht-1 (ABC transporter ATP-binding protein/permease wht-1)
- pix-1 (SH3 domain-containing protein)
- Y94A7B.11 (Reactive oxygen species modulator 1)
- srh-257 (Serpentine Receptor, class H)
- srh-288 (Serpentine Receptor, class H)
- srh-301 (Serpentine Receptor, class H)
- cnc-5 (CaeNaCin (Caenorhabditis bacteriocin))
- srh-141 (Serpentine Receptor, class H)
- eat-16 (RGS domain-containing protein;Regulator of G-protein signaling 7)
- maea-1 (E3 ubiquitin-protein transferase MAEA)
- F54E7.9 (N-terminal methionine N(alpha)-acetyltransferase NatE)
- C56E6.2 (Ras-related protein Rab-21)
- swan-1 (WD_REPEATS_REGION domain-containing protein)
- mig-2 (Ras-related C3 botulinum toxin substrate 1;Signal recognition particle protein)
- lin-66 (GATA-type domain-containing protein)
- ash-2 (B30.2/SPRY domain-containing protein;Set1/Ash2 histone methyltransferase complex subunit ash-2)
- hlh-2 (Helix-loop-helix protein hlh-2)
- bli-5 (Kunitz-type protein bli-5)
- atg-18 (Autophagy-related protein 18)
- dhhc-10 (Palmitoyltransferase)
- taf-7.1 (TAFII55 protein conserved region domain-containing protein)
- ceh-20 (Homeobox protein ceh-20)
- sucl-1 (Succinate--CoA ligase)
- ZK1053.7 (pseudo)
- ceh-13 (Homeobox protein ceh-13)
- cdc-14 (Tyrosine-protein phosphatase cdc-14)
- lnp-1 (Endoplasmic reticulum junction formation protein lunapark;Endoplasmic reticulum junction formation protein lunapark-1)
- hmg-1.2 (High mobility group protein 1.2)
- gldi-4 (ZZ-type domain-containing protein)
- srh-235 (Serpentine Receptor, class H)
- zfp-3 (C3H1-type domain-containing protein)
- flwr-1 (Calcium channel flower)
- srh-50 (Serpentine Receptor, class H)
- bra-1 (MYND-type domain-containing protein)
- fox-1 (Sex determination protein fox-1)
- F18E3.10 (Serpentine Receptor, class H)
